# olfactory placode

Organism: Danio rerio
Source: ZFIN single-gene phenotypes, by affected structure or process
Aspect: zebrafish anatomy

Neurogenic placode that gives rise to the olfactory neurons that which convey odor information to the CNS.

Genes whose perturbation gives this phenotype (33):
- agbl5 (AGBL carboxypeptidase 5): (cilium aggregated) AB + MO1-agbl5 ZDB-PUB-130918-12; (decreased size) AB + MO1-agbl5 ZDB-PUB-130918-12; (morphology) AB + MO1-agbl5 ZDB-PUB-130918-12
- agtpbp1 (ATP/GTP binding carboxypeptidase 1): (decreased size) AB + MO1-agtpbp1 ZDB-PUB-130918-12; (cilium aggregated) AB + MO1-agtpbp1 ZDB-PUB-130918-12; (morphology) AB + MO1-agtpbp1 ZDB-PUB-130918-12
- anos1a (anosmin 1a): (disorganized) jt0012Tg + MO2-anos1a ZDB-PUB-090526-33
- appl2 (adaptor protein, phosphotyrosine interacting with PH domain and leucine zipper 2): (apoptotic) appl2<zf119/zf119> ZDB-PUB-080506-13
- axin1 (axin 1): (aplastic) axin1<tm13/tm13> ZDB-PUB-970210-16
- cldn7b (claudin 7b): (decreased amount) cldn7b<ihb255Gt/+> (AB) ZDB-PUB-170824-4; (absent) cldn7b<ihb255Gt/ihb255Gt> (AB) ZDB-PUB-170824-4; (decreased amount) cldn7b<ihb255Gt/ihb255Gt> (AB) ZDB-PUB-170824-4
- dnaaf3 (dynein axonemal assembly factor 3): (cilium immobile) WT + MO2-dnaaf3 ZDB-PUB-120306-22; (cilium structure) WT + MO1-dnaaf3 ZDB-PUB-120306-22; (cilium structure) WT + MO2-dnaaf3 ZDB-PUB-120306-22
- dnaaf4 (dynein axonemal assembly factor 4): (outer dynein arm absent) AB + MO1-dnaaf4 + MO2-dnaaf4 ZDB-PUB-130607-13; (inner dynein arm absent) AB + MO1-dnaaf4 + MO2-dnaaf4 ZDB-PUB-130607-13
- e2f5 (E2F transcription factor 5): (multi-ciliated epithelial cell decreased amount) e2f5<sq5716/sq5716> ZDB-PUB-180916-6
- ext2 (exostosin glycosyltransferase 2): (hypoplastic) ext2<tw25e/tw25e> ZDB-PUB-970210-36; (hypoplastic) ext2<to273b/to273b> ZDB-PUB-970210-36; (hypoplastic) ext2<tf205/tf205> ZDB-PUB-970210-36
- fbxo5 (F-box protein 5): (decreased size) fbxo5<x1/x1> ZDB-PUB-130514-1
- foxg1a (forkhead box G1a): (decreased amount) foxg1a<sud24/sud24> ZDB-PUB-240222-6
- gata3 (GATA binding protein 3): (decreased distribution) TU + MO1-gata3 ZDB-PUB-140722-10
- htt (huntingtin): (olfactory receptor cell absent) WT + MO1-htt ZDB-PUB-091005-11; (composition) WT + MO1-htt ZDB-PUB-091005-11
- ift52 (intraflagellar transport 52 homolog (Chlamydomonas)): (cilium absent) ift52<ii003/ii003> ZDB-PUB-190507-5
- ift70 (intraflagellar transport 70): (cilium absent) ift70<m477/m477> (AB/TU) ZDB-PUB-070907-22
- iqce (IQ motif containing E): (cilium decreased amount) AB + MO1-iqce ZDB-PUB-190925-14; (cilium decreased size) AB + MO1-iqce ZDB-PUB-190925-14
- marcksl1b (MARCKS-like 1b): (cilium decreased length) WT + MO2-marcksl1b ZDB-PUB-160825-7; (cilium decreased amount) WT + MO2-marcksl1b ZDB-PUB-160825-7
- mcrs1 (microspherule protein 1): (cilium decreased length) mcrs1<ck018/ck018> ZDB-PUB-160608-9
- med13b (mediator complex subunit 13b): (increased amount) AB + MO2-med13b ZDB-PUB-140820-1
- neurod4 (neuronal differentiation 4): (pioneer neuron decreased amount) sb1Tg + MO1-neurod4 ZDB-PUB-111019-15
- neurog1 (neurogenin 1): (pioneer neuron decreased amount) neurog1<hi1059Tg/hi1059Tg>; sb1Tg ZDB-PUB-111019-15; (pioneer neuron absent) neurog1<hi1059Tg/hi1059Tg>; sb1Tg ZDB-PUB-111019-15
- pacsin1b (protein kinase C and casein kinase substrate in neurons 1b): (cilium assembly process quality) WT + CRISPR1-pacsin1b + CRISPR2-pacsin1b ZDB-PUB-190127-14; (morphology) WT + CRISPR1-pacsin1b + CRISPR2-pacsin1b ZDB-PUB-190127-14
- pacsin2 (protein kinase C and casein kinase substrate in neurons 2): (morphology) WT + CRISPR1-pacsin2 ZDB-PUB-190127-14; (cilium assembly process quality) WT + CRISPR1-pacsin2 ZDB-PUB-190127-14
- prnprs3 (prion protein, related sequence 3): (apoptotic) WT + MO4-prnprs3 ZDB-PUB-101108-21
- rtn4b (reticulon 4b): (morphology) WT + MO2-rtn4b ZDB-PUB-140513-98
- tdgf1 (teratocarcinoma-derived growth factor 1): (aplastic) tdgf1<tz257/tz257> ZDB-PUB-970210-12
- tp73 (tumor protein p73): (morphology) WT + MO1-tp73 ZDB-PUB-050105-1
- trappc14 (trafficking protein particle complex subunit 14): (cilium morphology) WT + MO1-trappc14 ZDB-PUB-190902-4
- ttll3 (tubulin tyrosine ligase-like family, member 3): (cilium decreased length) WT + MO1-ttll3 ZDB-PUB-090622-6; (cilium malformed) WT + MO1-ttll3 ZDB-PUB-090622-6; (cilium decreased amount) WT + MO1-ttll3 ZDB-PUB-090622-6
- ttll6 (tubulin tyrosine ligase-like family, member 6): (cilium decreased amount) AB/TU + MO1-ttll6 ZDB-PUB-070907-22; (cilium decreased length) AB/TU + MO1-ttll6 ZDB-PUB-070907-22
- wdr11 (WD repeat domain 11): (absent) AB/TL + MO1-wdr11 ZDB-PUB-171222-2
- zmynd10 (zinc finger, MYND-type containing 10): (cilium paralysed) WT + MO1-zmynd10 ZDB-PUB-130816-3

Further genes annotated to more specific terms (1):
spint2

Identifier: ZFA:0000048
Synonyms: olfactory placodes
Parent terms: is a neurogenic placode; part of olfactory system
Child terms with annotated genes: primitive olfactory epithelium (1)
